loss of dopaminergic neurons
Mus musculus (genes given as human orthologs), Harmonizome dataset MPO Gene-Phenotype Associations

loss of the neurons that utilize dopamine as a neurotransmitter, commonly due to an apoptotic event (Mammalian Phenotype Ontology, MP_0003244)

Link: http://www.informatics.jax.org/searches/Phat.cgi?id=MP:0003244
Set type: phenotype
Association: gene-phenotype associations from phenotyping studies of knockout mice
Measurement: association by various assays depending on phenotype

Genes (8):
- ID2 (inhibitor of DNA binding 2)
- NR4A2 (nuclear receptor subfamily 4 group A member 2)
- GFRA1 (GDNF family receptor alpha 1)
- GRN (granulin precursor)
- OTX2 (orthodenticle homeobox 2)
- TGFB3 (transforming growth factor beta 3)
- PRKN (parkin RBR E3 ubiquitin protein ligase)
- PITX3 (paired like homeodomain 3)
